Transcription factor: IRX2 (iroquois homeobox 2)
Organism: Homo sapiens
Source: ChEA3 tissue library, breast
Content: genes co-expressed with the factor in samples of this tissue

Co-expressed genes (300):
IRX2-DT, NPTX2, TMPRSS15, RBMXL2, GU182355.5, PAGE1, LPAR4, RP11-78H18.2, IP6K3, DDX43P3, OR51B4, FEZ1, PPIAP9, RPS4XP3, PAQR5, GAGE12H, ADARB1, RPS20P24, TNPO1, KIR3DP1, NUDT11, DIO2, RP11-355O1.7, RP11-382F24.1, TAF9,
RPL12P39, GABRG2, OR51B5, RP11-275I14.2, NKX2-5, VSTM2L, CNTNAP4, RASL11B, FRG1EP, HBE1, MYOZ2, AC010091.1, CNR1, OSBPL5, RPS20P14, CYCSP39, MRPS27, FOXC2, RXFP2, AMY1B, ZBTB8OSP2, GBE1, RP11-329A14.1, HMGN2P32, RPL27AP8,
MIOS, MAGEA11, GU182360.3, MAGEB2, TRABD2A, NCR3LG1, RP11-761N21.2, SNX7, TMTC1, CRTAP, CSAG4, NDUFV3, RPS12P5, NETO1, RP4-800M22.4, IQCJ-SCHIP1, GU182352.6, AC006539.2, HDGFP1, MAGEA2, RP3-476K8.4, RTN1, GU182338.2, RP11-255I10.1, SPANXD,
USP2, ST6GALNAC3, CHN1, CSAG1, EIF2S3, KPNA3, RP11-534L6.3, YBX1, CSAG3, AC073621.2, YBX3, NLN, ROS1, TXNRD1, RPL12P21, GAGE12C, GAGE12D, GFPT2, STEAP3, DZIP1, HTRA3, USP53, ARL2BP, FSCN1, TRPC4,
RPLP2, RPL9, RPS24P18, RP11-665C16.8, SPTLC1P1, MSTN, PABPC4, RP11-538P18.1, F2R, SGTB, CTC-260E6.2, RPL7P13, CDKN1C, ATP2B4, SLC9B2, TNFRSF1A, RP11-57C19.2, AGFG2, RP11-85G20.2, RPL17P25, ME1, COLGALT1, ITSN1, ASPHD1, CNOT6LP1,
ZSCAN23, FKBP5, AB019441.29, GPC1, SCARB1, SPOCK3, RPS3AP32, CHCHD10, VENTXP5, TBX18, NREP, XAGE2, COPS2, HK1, MAGEA2B, COTL1, SLC6A8, WDR72, RP4-595K12.2, ELL2, AP000889.2, RP11-33A14.3, WBP1LP2, RPL36AP6, IL18R1,
NSMF, RP13-258O15.1, RP11-229A12.2, AC009517.2, RP11-313E4.1, RPSAP1, CDH2, TWIST2, COL4A6, C8orf88, CCNB3, XKR3, PRKCA, TTLL12, RBFOX2, HSPB1P2, NCS1, PINK1, PTP4A1P2, RP11-641D5.1, RP11-20O24.4, RP11-147K6.2, RPL36P16, TUBB3, RPS4XP13,
RPS24P16, CTB-85P21.1, RPS15P9, PROCR, MKNK2, RP11-259P15.3, RPS4XP21, DSEL, RHOA, ERVMER34-1, ZSCAN31, GALNT2, RPL7P5, RP11-697N18.1, FSTL3, ZKSCAN8P1, PKNOX2, CLMP, ALDH3B1, AF131215.1, RP11-467N20.7, RP11-598P20.5, RP11-272G22.2, RP11-404P21.8, ST6GALNAC4,
RWDD1, UBE2NL, VSIR, RPS8P6, FTH1, TCAIM, APOC1, ISL2, RELN, GAGE2E, GU182354.5, AKR1C3, FUOM, GDA, SERPINE1, DGKI, LIMS4, RPL18AP7, RP11-214N15.5, GOLGA2P2Y, MTREX, GNG12, AC024162.2, PRKAR2A, RPLP0P6,
SULT1E1, BTF3P9, ATOH8, RPS27AP1, UCN, RPL23P4, RP11-490D19.8, SSR4P1, RP11-360D2.2, AC068137.13, CCDC102B, RP11-472B18.1, RP11-126D17.1, TP73, CTD-2538A21.1, STRAP, CENPH, TMEM242, ZPR1, MTCYBP7, SDHAF3, EHD2, SLC35B4, MLLT11, MXD4,
IL32, RPL30P14, HYCC1, FKBP7, MAP4, OLFML2A, FHL3, OR2W3, SUSD5, NAP1L5, GOPC, RPS15AP1, MAGEC1, FLVCR2, SARM1, AKR1B1, SOCS1, RP11-254G11.1, TKT, EIF3FP3, SYNJ2, HMGN3, MAGEA12, CCDC169-SOHLH2, RPL17,
BDKRB1, DPY19L1, CYCSP48, CHSY3, CNTNAP1, EGFLAM, CNN2P4, POGLUT2, EEF1A1P15, RPL17P51, CTB-63M22.1, ZBED3, RP11-343C2.9, RAD50, GRB10, ELFN2, RP11-646D13.1, KLF9, AFF2, PON2, CHML, DEPDC7, RP5-1097F14.1, EIF2AK4, CLIP2
